Organism: Mus musculus
Source: miEAA, miRBase Seed family mature

microRNAs (2):
mmu-miR-743a-3p, mmu-miR-743b-3p

microRNA set: AAAGACA
